Organism: Homo sapiens
Source: miEAA, miRTarBase mature

microRNAs (21):
- hsa-miR-6499-3p
- hsa-miR-6832-5p
- hsa-miR-3612
- hsa-miR-1827
- hsa-miR-2467-3p
- hsa-miR-6869-5p
- hsa-miR-6516-5p
- hsa-miR-6511a-5p
- hsa-miR-6840-3p
- hsa-miR-650
- hsa-let-7b-5p
- hsa-miR-455-3p
- hsa-miR-4695-5p
- hsa-miR-342-5p
- hsa-miR-377-5p
- hsa-miR-665
- hsa-miR-3174
- hsa-miR-4257
- hsa-miR-6086
- hsa-miR-98-5p
- hsa-miR-1910-3p

microRNA set: MMACHC
